# Chromosome 11

Organism: Mus musculus
Source: miEAA, miRBase Chromosomes precursor

microRNAs (88):
mmu-mir-142a mmu-mir-6929 mmu-mir-6406 mmu-mir-1932 mmu-mir-365-2 mmu-mir-6919 mmu-mir-3971 mmu-mir-146a mmu-mir-144 mmu-mir-6920 mmu-mir-7115 mmu-mir-3064 mmu-mir-6921 mmu-mir-340 mmu-mir-6935 mmu-mir-7652 mmu-mir-7671 mmu-mir-423 mmu-mir-324 mmu-mir-6930 mmu-mir-3065 mmu-mir-5110 mmu-mir-378b mmu-mir-3061 mmu-mir-132
mmu-mir-7236 mmu-mir-3063 mmu-mir-142b mmu-mir-8100 mmu-mir-21a mmu-mir-7239 mmu-mir-6936 mmu-mir-804 mmu-mir-7116 mmu-mir-6932 mmu-mir-8103 mmu-mir-338 mmu-mir-7235 mmu-mir-744 mmu-mir-1933 mmu-mir-6928 mmu-mir-7651 mmu-mir-12182 mmu-mir-497b mmu-mir-8102 mmu-mir-6338 mmu-mir-6925 mmu-mir-7223 mmu-mir-218-2 mmu-mir-217
mmu-mir-3968 mmu-mir-10a mmu-mir-7653 mmu-mir-103-1 mmu-mir-5621 mmu-mir-22 mmu-mir-451a mmu-mir-3062 mmu-mir-451b mmu-mir-301a mmu-mir-212 mmu-mir-1934 mmu-mir-6924 mmu-mir-6516 mmu-mir-5119 mmu-mir-6927 mmu-mir-12181 mmu-mir-216b mmu-mir-6918 mmu-mir-497a mmu-mir-8101 mmu-mir-6931 mmu-mir-6933 mmu-mir-7679 mmu-mir-467f
mmu-mir-6934 mmu-mir-193a mmu-mir-6922 mmu-mir-152 mmu-mir-6923 mmu-mir-195a mmu-mir-6372 mmu-mir-5100 mmu-mir-216c mmu-mir-196a-1 mmu-mir-6926 mmu-mir-216a mmu-mir-3060
